# Netrin-1 Signaling in Age-Related Macular Degeneration

Organism: Homo sapiens
Source: Enrichr library Elsevier Pathway Collection
Set type: genes taking part in a curated pathway
Resource: http://www.transgene.ru/disease-pathways/

Genes (10):
- CACNA1A (calcium voltage-gated channel subunit alpha1 A)
- CACNA1C (calcium voltage-gated channel subunit alpha1 C)
- DCC (DCC netrin 1 receptor)
- FLT1 (fms related receptor tyrosine kinase 1)
- HIF1A (hypoxia inducible factor 1 subunit alpha)
- MMP2 (matrix metallopeptidase 2)
- MMP9 (matrix metallopeptidase 9)
- NTN1 (netrin 1)
- RYR2 (ryanodine receptor 2)
- VEGFA (vascular endothelial growth factor A)
